lymphocyte proliferation
Homo sapiens, Gene Ontology annotations

The expansion of a lymphocyte population by cell division.

Identifier: GO:0046651
Parent terms: is a mononuclear cell proliferation; is a lymphocyte activation
Child terms with annotated genes: natural killer cell proliferation (3); T cell proliferation (20); B cell proliferation (22)
Aspect: biological process
Evidence codes: IEA electronic annotation; ISS sequence or structural similarity

Genes annotated directly (3):
- CD70 (CD70 molecule): involved in, IEA
- FLT3 (fms related receptor tyrosine kinase 3): involved in, ISS
- HELLS (helicase, lymphoid specific): involved in, ISS; IEA

Further genes annotated to more specific terms (40):
BCL2, BTN3A1, CD180, CD19, CD209, CD40, CD40LG, CD79A, CR2, CTPS1, DOCK8, EBI3, ELF4, EMP2, GAPT, GJA1, HSPD1, ICAM3, IFNB1, IGHE, IL10, LILRB1, LMBR1L, LYN, MEF2C,
MS4A1, MSN, NFKBIZ, PCYT1A, PIK3CG, PPP3CB, PTPRC, RASGRP1, SLAMF1, SLC11A1, TNFRSF14, TNFRSF4, TNFSF14, TNFSF18, VAV1
